Heavy metal poisoning
Homo sapiens, Enrichr library Rare Diseases GeneRIF ARCHS4 Predictions

Set type: genes associated with a disease
Resource: https://www.ncbi.nlm.nih.gov/gene/about-generif

Genes (200):
OGFR, NPC2, HMOX1, NFKB2, RILP, ACP5, SLC15A3, PLAUR, TPP1, TLR2, PICALM, LILRB4, RNF19B, ABCD1, MAPKAPK2, RNASE1, STAT5A, PSAP, RAB35, CTSZ, TNFRSF1A, SIRPA, LGMN, PDGFB, TMEM63B,
MYO9B, MAFG, CHMP4B, OSCAR, GRAMD1A, TMBIM1, ZC3H12A, NAGLU, BLVRB, RAB7B, SQOR, CTSB, IFNGR2, FURIN, SLC8B1, NR1H3, ACP2, CTSA, PXDC1, ACSL1, SBNO2, CCR5, SOCS1, TNS3, EPOP,
STK40, OSGIN1, DHX58, FTH1, CREG1, SRXN1, MSC, TRIM25, SOCS3, FTL, ACOD1, MGAT1, AGPAT3, SPHK1, ICAM1, NECTIN2, TNF, FOSL2, STEAP3, CD14, RXRA, HEXB, ZNFX1, IRAK2, LACTB,
CTSL, CYP1B1, TNFRSF1B, MVP, CEBPB, SLAMF7, SDS, ZMYND15, CYP27B1, ARHGEF10L, GAA, TRAF1, GM2A, PLEKHO2, ZNRF2, MAP2K3, NFKB1, ANPEP, CEBPD, LILRB5, TMEM127, C2, CD163, HCK, ARHGAP31,
TICAM1, TNIP1, IL1RN, EPHX1, PIM3, PIK3R5, ANXA11, METRNL, NPL, LAMP1, SLC66A2, HELZ2, IL13RA1, KMO, SLC43A2, SLCO2B1, CLCF1, GNS, CTSD, VSIG4, CXCL3, TNFAIP2, IL27, SLC2A6, BCL3,
TYMP, RAB20, STOM, LILRB2, CSF1R, LRP10, C1QC, GRINA, INSIG1, C1QA, PTPN1, FLVCR2, NINJ1, SIGLEC1, PRKCD, CAPG, PPARD, USP12, SDF4, CLCN7, MOB3C, PLEKHM2, DRAM1, STAB1, TRIP10,
CYP27A1, IL1B, TMEM51, RAB3IL1, AMPD3, SPSB1, RAB5C, PFKFB3, APOC1, CD68, PILRA, GPR84, FCGRT, ARHGEF11, CD274, GRN, WDR81, EMILIN2, IL10, UNC93B1, TOM1, SELENOP, EHD1, SRC, IL15RA,
SLC36A1, RELB, SQSTM1, ELL, XXBAC-BPG116M5.17, SLC49A3, NIPAL4, OASL, ENG, SOD2, PI4K2A, CCRL2, NUCB1, ADORA2A, RIPK1, EHD4, MAN2B1, NFKBIE, CERS2, B4GALT5, CD40, IER3, CXCL16, IFI30, MMP19
